# ZKSCAN2 (zinc finger with KRAB and SCAN domains 2)

Organism: Homo sapiens
Source: ChEA3, GTEx co-expression library
Content: the 300 genes whose expression follows the factor's most closely across GTEx samples

Co-expressed genes (300):
MTNAP1, ERCC4, TRMT1L, CUL2, THAP9, SENP8, KLHL11, ZNF569, FXR1, C10orf88, THUMPD3, UBFD1, ZKSCAN5, POLR2D, NAA30, ZRANB3, CUL1, CDKL3, MKRN2, CKAP5, FAM220A, IFT70A, MROH8, ST3GAL3, AARSD1,
PDCD2L, DNAJC21, ZC3HC1, ZBED8L, MTOR, MCMDC2, GSPT2, LIPT2, HSF2, COPS3, COA8, PLAAT1, AMFR, SLC4A1AP, HDIP1, TLK2, FAM222B, MRPL36, CWC15, TSLIG3A, TIMM50, KPNA3, DNAJC28, KLHL27, UBE3A,
SENP2, BLTP3A, SBNO1, IPO5, IPO13, PCM1, CEP350, POPDC1-AS1, INCA1, USP25, HIRIP3, NKAPL, NEU3, LINC00662, USP2, ORC3, ALKBH5, DRG1, DYRK1B, PSMD2, KTN1, CGRRF1, DPY19L2P3, SETD3, C17orf75,
CDNF, TSPYL5, DCAF6, ZNF546, NDUFAF7, AFG1L, ZNF507, RAD17, DNAJC24, NEK4, PSPC1, PTPMT1, ESCO1, METTL22, NAA35, FAF1, PIAS2, ZSCAN29, PSME4, DHX57, ZCWPW2, CEP85, MOCS3, ZNF555, FMC1,
ATG9A, ZNF518B, NEK10, ZNF197, DIS3L, BTBD1, NPHP1, EIF4G3, IFT54, DMAC2L, CFAP61, PGP, E2F6, PRKAR2A, ZYG11B, MFF, C15orf61, ZFP91, ZNF614, IFT22, AK6, ZKSCAN8P1, CRAT, MAP10, VPS33A,
SAC3D1, ZNF583, RNF34, ATP23, GLRX2, BUD23, ARL14EP, GID4, HIF1AN, COPS4, HYLS1, NRDC, FAM181A-AS1, GPN3, LRIF1, LRPPRC, ART5, ART3, CCDC28B, LINC02175, MAPDA, CARM1, TRMT5, PAIP1, MLH1,
ZNF778, GBX1, SFMBT1, G3BP2, CSPP1, RPL26L1, CIMAP1D, SYNJ2BP, TTBK2, AGBL3, PHF20, TFDP2, MAST2, TRIP12, EXOC3-AS1, ADO, KIAA0586, NGLY1, DPP8, SLC35E4, HSPA14, PPM1A, AIMP2, YPEL1, NBR1,
ELP3, SMIM2-IT1, SDAD1P1, RAD9B, ATAD1, DUSP13B, DHX36, WBP4, NUP88, TSN, MRPS15, MTPAP, METTL6, MORF4L1, HDGFL2, RPUSD3, MED7, ZNF565, CAND2, CEP85L, FKBP3, TFAM, DNAAF10, EMC6, TAF5,
TXNRD3, PEX12, KAT14, GDF9, SPATA25, CNOT4, PYGO1, FAM222A-AS1, SPRTN, HBS1L, CCT2, ZNF570, CLTCL1, GFM1, CCSER2, TMEM201, CUL3, NDUFV2-AS1, CCDC91, ZNF233, EDRF1, POMT2, FANCM, PMS1, TEX12,
C18orf21, COQ7, COPS5, FAN1, DCUN1D1, KIF24, BRAP, TDRKH, MRPS17, TPP2, IFT88, GIGYF2, ZNF829, CCT7, UTP11, TBP, CSDE1, CFAP46, SETD9, ASH2L, FBXO10, ZSCAN21, UQCC6, ELP5, SLC25A46,
ADNP-AS1, ZFAND3, BTBD18, TNKS, ATP8B5P, ADSL, STAG3, GEMIN2, CCDC121, CCDC43, DDHD1, CCNB3, PSMA6, RPAP3, CUL5, CEP63, TEX30, CEP76, COX10, OIP5, AMZ2, KDM1A, SEMA6C, NTMT1, GRK4,
ZDHHC4, PKD2L2, IFTAP, LYRM7, LSM14B, PCGF6, SPRYD7, PRKAR2A-AS1, ARIH2, POPDC3, ZNF473, LIAS, ELP6, CCDC127, UBR3, MEIOC, KATNA1, PSMD4, PIWIL2, ANKRD26, HLTF, DPF3, PFKM, CCDC197, SPATA24
